TG(18:1(11Z)/20:2n6/18:1(11Z))
Homo sapiens, Harmonizome dataset HMDB Metabolites of Enzymes

Link: http://www.hmdb.ca/metabolites/HMDB49429
Set type: metabolite
Association: protein-metabolite associations by manual literature curation
Measurement: association by literature curation

Genes (34):
- APOA1 (apolipoprotein A1)
- APOA4 (apolipoprotein A4)
- APOA5 (apolipoprotein A5)
- APOB (apolipoprotein B)
- APOC3 (apolipoprotein C3)
- APOE (apolipoprotein E)
- CD36 (CD36 molecule (CD36 blood group))
- CEL (carboxyl ester lipase)
- CES1 (carboxylesterase 1)
- CETP (cholesteryl ester transfer protein)
- CPT1A (carnitine palmitoyltransferase 1A)
- CPT1B (carnitine palmitoyltransferase 1B)
- CPT2 (carnitine palmitoyltransferase 2)
- DGAT1 (diacylglycerol O-acyltransferase 1)
- DGAT2 (diacylglycerol O-acyltransferase 2)
- LIPA (lipase A, lysosomal acid type)
- LIPC (lipase C, hepatic type)
- LIPE (lipase E, hormone sensitive type)
- LIPF (lipase F, gastric type)
- LIPG (lipase G, endothelial type)
- LPL (lipoprotein lipase)
- MGLL (monoglyceride lipase)
- MOGAT1 (monoacylglycerol O-acyltransferase 1)
- MOGAT2 (monoacylglycerol O-acyltransferase 2)
- MOGAT3 (monoacylglycerol O-acyltransferase 3)
- MTTP (microsomal triglyceride transfer protein)
- P4HB (prolyl 4-hydroxylase subunit beta)
- PLB1 (phospholipase B1)
- PNLIP (pancreatic lipase)
- PNLIPRP1 (pancreatic lipase related protein 1)
- PNLIPRP2 (pancreatic lipase related protein 2 (gene/pseudogene))
- PNPLA3 (patatin like domain 3, 1-acylglycerol-3-phosphate O-acyltransferase)
- PNPLA4 (patatin like domain 4, phospholipase and triacylglycerol lipase)
- SLC27A1 (solute carrier family 27 member 1)
